Set: GOBP_HIPPOCAMPUS_DEVELOPMENT
Species: Homo sapiens
Database: MSigDB 2026.2.Hs, GO biological process
Description: hippocampus development
Exact source: GO:0021766

Members (50):
EZH1, TUBA1A, KCNA1, KIF14, MKKS, FXR2, CFL1, SCT, CDK6, PHLPP2, SRD5A1, FXR1, ZIC1, NEUROD1, BLOC1S6, BBS2, KIRREL3, NCOA1, EIF2B5, UQCRQ, FEZ1, PROX1, HTR5A, EZH2, ATP2B4,
CASP3, SLC32A1, XRN2, GRIN3A, SEMA6B, OGDH, TMEM108, MFSD2A, ZIC3, PPP1R9B, RARA, PAFAH1B1, PTEN, LRP8, TSKU, BBS4, NEFL, KDM6B, FGF13, PLXNA3, SRD5A2, GSK3B, MDK, EPHA5, RELN
